Gene set: Vaccinia virus Ankara CP77 Host range protein f1
Species: Homo sapiens
Database: Enrichr library Virus-Host PPI P-HIPSTer 2020
Set type: human proteins that interact, or are predicted to interact, with a virus or viral protein
Resource: http://phipster.org/

Genes (316):
ANKRD28, NOTCH2, TUBB2A, TRPC5, ANKRD7, ASB13, DZANK1, ESR1, TANC1, PRICKLE1, ANKRD11, CDK4, ANKS3, TUBB4B, CDKN2B, POTEB2, SLF1, DAPK3, GABPB2, PPP1R12B, CDK1, SOWAHC, ANKFY1, DYRK1A, ASB9,
TRIM28, NFKB2, DCLK3, PRKCI, ANKRD36, ANKS4B, RBPJ, GRK1, POTEC, PPP1CA, ANKRD34A, ANK2, ANKS1A, ANKHD1, NFKB1, GLS, BCORL1, ANKRD1, DAPK1, NOTCH3, ANK1, ANKRD29, ZDHHC17, ANKRD60, PPP1R27,
ASB8, ASB1, NUDT12, PRKCD, ANKRD13A, MAP2K5, TRPA1, ANKRD10, RPS3, POTEE, EHMT1, BCL3, AGAP1, ANKRD50, PRICKLE2, ACBD6, ANKRD17, FEM1A, ANKRD66, SRC, CASKIN1, SHANK1, ASB10, TUBA4A, PPP1CC,
PRKACB, GLS2, KANK1, ACAP3, FEM1C, GIT2, Q5SRD3, ANKRD30A, ANKDD1A, PPP1R12C, ANKRD6, NRARP, ANKRD20A8P, PLK2, GRK5, GRB2, GABPB1, ANKRD52, ANKRD26P1, STK24, CLK4, ANKRD42, STAT3, ASB2, ANKRD55,
KANK3, CDK5, ASB4, TNKS2, ANKRD39, ANKMY1, CSNK2A1, ETS1, TUBB6, ANKMY2, HIPK4, TRPC6, MYO16, ANKRD65, KIDINS220, ANKRD31, SOWAHD, NFKBIB, TUBB2B, TP53BP2, CDKN2C, ASAP1, TP53, ILK, ANKRD13C,
TUBA1B, BAG3, ASPG, OSTF1, HACE1, ANKRD2, ANKRD20A2P, CDKN2A, ANKRD53, TUBB, CTTNBP2, GRK2, ANKRD22, TNNI3K, POTEH, PRKCA, POTEG, CLIP3, AGAP3, ANKRD54, CSNK1A1, AGAP11, ASB16, ESPN, CAMTA1,
ANKRD33, MPHOSPH8, ANKRD20A5P, ANKIB1, ANKRD23, ANKRD40, IBTK, CDK9, ANK3, CAMTA2, REL, RELA, NFKBIA, PRKY, ANKRD34C, ANKRD44, CASP3, ASAP3, ANKDD1B, ASB3, PRKACA, ANKRD36C, ANKRD20A4P, BRCA1, TUBA1A,
USH1G, ABTB1, CASP7, PRKG1, ANKAR, CTNNB1, ANKRD27, POTEA, CASP9, ABTB3, ANKRD30B, ANKLE1, ASB14, MIB2, HECTD1, ANKZF1, LRRK1, ANKRD35, CDK6, PPP1R16A, ANKRD16, ASB15, SNCAIP, GPANK1, ASB5,
MAPK8, A8MQB9, ANKRD19P, PDPK2P, ANKEF1, VARS1, POTED, ANKRD46, MAPK14, FEM1B, CLPB, LRRK2, Q5T2P9, ANKRD37, NFKBID, MTPN, ANKRD18B, ACAP1, CDKN2D, ANKRD30BL, ETV5, ANKRD34B, ANKRD33B, POTEF, TANC2,
CASP8, ANKRD49, NFKBIE, PPP1R16B, POTEB, ERF, ACAP2, TUBB8, TRANK1, MAPK1, NOTCH4, TRPC1, CASP2, AGAP5, TUBA1C, ANKRD61, MIB1, NOTCH1, ZDHHC13, ANKRD20A1, RAI14, SHANK3, CASP5, RIPK4, TNKS,
PPP1R12A, ERBB4, RNASEL, ELK3, FANK1, PLK1, ABTB2, TRPV5, AGAP2, ANKS1B, AGAP4, ESPNL, ERBB3, ANKRD26, DGKI, CASKIN2, KANK4, ASB11, POTEJ, NFKBIZ, ERBB2, ASB6, PLA2G6, ASB12, UACA,
ASZ1, ANKRD36B, TUBB4A, POTEI, ANKRD13B, DYRK2, INVS, ANKRD9, CDK2, ANKRD20A3P, ANKS6, PPP1R13L, AGAP7P, STAT1, TEX14, ASB18, ANKRD62, CDK11B, KANK2, ASB7, ANKFN1, ANKLE2, PSMD10, DGKZ, STK25,
ANKK1, ANKRD63, POTEM, EHMT2, ANKRD18A, ANKRD24, BARD1, ANKRA2, PRKAA1, MAPK3, OSBPL1A, BCOR, A8MYG8, GSK3B, PPP1R13B, MELK
